# DMRTA1 (DMRT like family A1)

Organism: Homo sapiens
Source: ChEA3 tissue library, endocrine glands
Content: genes co-expressed with the factor in samples of this tissue

Co-expressed genes (300):
KPNA4, HEXB, CLTC, PEA15, CHUK, M6PR, HNRNPK, ARL8B, RP11-45M22.4, ATP6V1B2, ELL, ARL13B, SLC3A2, ARL5B, NEMP1, GBA1, RLF, TEX10, RBM27, QSOX2, DOHH, HMGB1P14, TRPM7, ZNF35, MED1,
GNG12, LAMP1, NUP58, KYAT1, NUFIP2, SRFBP1, POU5F1P4, RP11-393I2.2, AGFG1, RB1CC1, ZBTB6, RBM24, LAMP2, SEC61A2, YES1, AL365181.1, ATF6, ZNF441, TMBIM6, SET, MFAP3, RASAL2, CKS1BP3, SLC35A2, RFK,
ZNF317, GAS2L3, TCF24, UBQLN1, RP11-392O18.2, RPL12P24, CHRM4, GEM, TUFT1, MEX3C, AC007279.2, LEMD3, NUP153, UHMK1, RPS6KA3, MTPN, ZSCAN20, PLD6, PI4K2A, ATP11B, MXD1, TMEM38B, C4orf46, ZNF787, NOC3L,
FBXO28, RP11-157K17.5, ZNF670, SHOX2, ILRUN, CCNT1, FERP1, ADAM20, NEU1, RCOR1, CD164, SLC9A6, TET3, LIN54, TAF5, MAP3K19, ZSWIM4, RPL21P121, RP11-767N6.2, BLZF1, RRAGD, ADNP2, RP4-814D15.1, MTND4P32, EIF4H,
TMPRSS15, OCLM, ZNF292, LRRC8E, ELOVL4, ZFYVE1, LGALS8, RAD23B, PPP1R15A, RNF185, LZTFL1, ATG14, ZNF300, HRH1, EAF1, LCORL, WDR49, PVR, PPT1, ZBTB11, DIAPH3, ZFYVE26, KDM5C, C5orf34, SCYL2,
AC000078.5, SGPP1, AP004290.1, RP11-463D19.2, RBM15, POU2F1, TBC1D22B, SLC7A5P2, RNF114, ZNF281, ATAD2, RP11-456P18.2, RP11-18B3.3, TAF2, ZNF878, SLK, PLEKHF2, MARK2P8, SOCS4, SMG5, CCNT2, RP11-575G13.2, SENP1, RRN3, TATDN1P1,
SYNJ1, DDX6, DPY19L2P3, FOXN2, B3GNT5, AC006539.3, AC004951.5, CTBP2P8, ZNF887P, NXT2, PLEKHA8, LPIN2, CTD-2410N18.5, CTD-2540L5.9, PTBP3, ATP6V0D1, ZNF473, CDK2, MMGT1, RP11-544O24.2, ZNF322P1, MTND5P26, ADAM11, RPL7AP65, PPRC1,
GAPVD1, KLHL24, ETF1, HASPIN, CTD-2269E23.2, FREY1, FZD6, KCTD4, RP11-18B3.2, SPRTN, MTCL3, KBTBD11-OT1, ZNF654, ELK1, CERS1, VPS18, DIP2B, CDC42, TIPARP, AP5Z1, SAMD8, UBR4, PIP4K2C, FBXO33, CBL,
WNT16, HMGB1P7, FUBP1, DDX20, CBX5P1, FAM168B, MYSM1, HEATR1, KIF24, PANK3, ZNF8-ERVK3-1, SNX8, ODC1, SNAPC1, OSTM1, CLK3P2, LY96, PTAR1, FERMT2, AK4, SLC19A2, SACK1G, ZNF155, OVGP1, COX6A1P2,
PIP5K1A, VMA21, RAB3GAP2, ATXN1L, LYPD1, SLC23A1, CELF1, SLC25A44, NOP9, CENPQ, AC092641.2, SIRT1, PSMD8, RPL23AP30, CH507-236L23.2, CH507-338C24.2, RAD18, SLC38A1, TAF9, DYRK3, GLRB, ATG4D, RAB8B, KCTD9, ADAM21,
ALKBH1, ATP6V1H, YWHAG, RC3H2, ZNF627, UBXN7, ZNF146, CDKN2AIP, TIGD6, ZBTB34, MIPEPP1, NPM1P26, MOB1A, GATAD2B, AC011290.5, LATS2, ZNF367, SRP72P2, TNPO2, DZIP1L, SDCBP, RALGAPA1P1, NFYA, MKLN1, ZBTB9,
TNKS2, FANCB, DLX2, HECTD2, WDR26, RP11-156P1.2, MTND4P15, USP12, LIG4, RP3-522J7.5, ATP13A3, ZNF800, CHIC1, NCR3LG1, KCTD7, RBM12, DTL, DUTP2, UTP20, BAZ1B, POLR3D, SNX12, ADAM17, GLA, TRPC4
